# LOC105375913

Organism: Homo sapiens
Source: LncTarD

Positively regulated targets (1):
- SNAI1 (snail family transcriptional repressor 1): Focal segmental glomerulosclerosis, ceRNA(miR-27b), fibrotic(+); PMID 30679767
